# WPE1NA22

Organism: Homo sapiens
Source: Harmonizome dataset DepMap CRISPR Gene Dependency
Set type: cell line
Association: gene-cell line associations by sensitivity of cell line to gene knockdown
Measurement: relative cell proliferation

Prostate Adenocarcinoma cell line (Cancer Dependency Map)

Genes (380):
ARRDC3, CYP51A1, SLC30A1, AMPD2, SC5D, MSMO1, STIM1, IER2, ARGFX, ZER1, HSD17B7, UBE3A, ZNF583, PTF1A, ANXA8, ATG16L2, SQLE, PKIB, MBD1, ZRANB3, LSS, OR52N2, MT1H, SPTY2D1, STIM2,
LRRTM1, RHOBTB1, CLIC6, CALR, IDH3B, UPP1, NT5E, THTPA, CYP4F12, LYPD6B, LRCH4, ZNF100, OR5D16, FBXL5, PBX4, TMEM131, RAD52, LMAN2, ZNF513, SPIN1, HHLA2, EPHX3, CNTNAP1, NSDHL, MBLAC2,
FYB2, BCL2L11, SLC41A1, ALOX12, SGSM2, FDFT1, ARHGEF40, DNAH3, DEPP1, REM2, ZNF124, CADM1, IMPG1, PFKM, PPARGC1B, TRIM32, RUFY2, TOR3A, CFAP45, ASCL4, OR5B2, HORMAD1, HTR1E, DERL1, CFAP206,
HDAC5, SNX17, IL18BP, ZNF506, MN1, YBX2, PKN1, KRTAP1-1, NEFH, APOE, GRP, TRAF1, PSME1, ACAT2, FKBP8, EPSTI1, DNAJC3, EAF2, PTPRB, SLC12A7, MOG, PRAMEF2, MSANTD2, TMEM165, SPRED3,
MARK4, SOCS7, TGM3, DRC2, NR1H3, SNX11, TMEM64, FAM181B, NCSTN, HECW2, HAS3, RIBC1, LRRC3, ZNF843, MANBA, SCX, PRG3, MOSMO, TPBG, SREBF2, LRP11, MOAP1, KCNQ5, EVC, GNRH2,
HTR2C, SCGB1A1, CLCF1, C1orf210, CTNNA2, DCAF11, PAGE4, BABAM1, CCL26, RAB11FIP5, OTUD1, DLG3, HTR1B, ST7L, SDC1, ZFP30, POU3F4, OR5W2, SETD1B, OR51Q1, PARP14, PHKG1, INSL3, PCDH17, SUN3,
ZDHHC20, KRTDAP, ABCC1, AHNAK, PTPRZ1, HDGF, CYP4F11, RTN4RL2, MICU2, ARHGAP23, LILRA2, VKORC1, RNF103, CLPX, MCC, RASGEF1A, NDUFS6, NAA40, C6orf163, PTGER2, GPRC5B, RGPD4, CAMK2B, DHCR24, OR5B12,
FSTL1, ZDHHC12, BCAN, DNAJC28, BLOC1S3, CLDN12, KRABD5, LHX8, ZNF285, LTB4R2, ELOVL5, OR5D14, GYPC, OR2A25, PALS2, ZNF438, AP2B1, PON1, PARD3B, FAM25A, KPNA7, CIMAP1B, ENTREP1, ZNF98, C19orf67,
MYL11, HRH2, F3, TFCP2, TMEM223, EPC2, CYP1B1, CTNNA3, SPDYE4, KRT10, FAM178B, FAM193B, OR11H6, SYDE1, SMAP1, CDK16, ANTXRL, CACNA2D3, MACIR, SCTR, TRPM1, OR4K15, COX6A2, AVPI1, CGA,
DEFA6, MMP11, CHST13, INAFM1, STK17A, C12orf56, ACSM3, BRWD1, KEAP1, CYB5R1, SERPING1, FAM217A, KLHL18, SLC6A8, ADRA2B, HLA-DMA, LYPLA1, DYNLT3, SPIN4, EPHA1, ZNF468, TCHP, ZNF24, OR10H2, ITPKA,
C20orf202, ZFP91, PCSK1N, DYSF, PYM1, RND1, MLLT6, JAZF1, MORC1, BRI3, FBXW5, ANKRD54, ZNF607, TBX18, PURG, USB1, TRIM43, AKAP8L, ESRRA, LMCD1, CD101, HCLS1, IGSF6, SLC71A2, SMR3A,
MC3R, CRABP2, SRGAP3, XBP1, SOAT2, FAM120AOS, TMEM132E, DKK1, TMEM59L, OR10A4, TSPYL5, C5orf46, GRIK3, CCDC157, F2RL3, CNKSR2, OR1I1, PANK3, PRCP, NANOS3, PPP1R9A, OR7C2, EIF4ENIF1, PFKFB1, SLIT2,
PCDH20, MMP10, ACOXL, ROBO2, EGFR, RBM26, CNIH4, FCHSD2, LHCGR, ATP5MC2, CCDC177, CLCA2, ANK3, PPP1R14C, RSAD2, GDF6, GLTPD2, PRRX2, PSKH2, NUDT10, SSX5, TAB1, IGLON5, LYPD3, ZC3H12A,
CLVS2, NNAT, CFB, ZXDA, SLC5A9, NDRG2, ABCC3, WWC1, ZNF875, ARRDC2, CCL7, ENSA, TCEAL9, RAD23B, TMEM98, GBP2, HECTD1, PXDNL, SSTR1, GJB7, NACAD, GARIN3, RIPK3, OR1D5, GPR135,
CRYM, PGLYRP2, PITPNB, HAO2, EPB41L5, PALLD, POTED, SLC12A2, SRPX, MAPK6, ZBTB40, ZP2, PDK3, C5orf34, TNNT2, WASHC2A, RPS6KA1, MYO1H, SLC12A1, STXBP3, HOXA3, CEP250, GLRX, RNF135, ZNF488,
TMEM127, KRT19, ITM2B, OR10J5, NAALADL2

Link: https://depmap.org/portal/cell_line/ACH-001422
